Organism: Homo sapiens
Source: Human Phenotype Ontology gene annotations

Genes with this phenotype in their diseases (3):
- MTAP (methylthioadenosine phosphorylase): diaphyseal medullary stenosis-bone malignancy syndrome (OMIM:112250)
- SQSTM1 (sequestosome 1): Paget disease of bone 3 (OMIM:167250)
- TBCE (tubulin folding cofactor E): Sanjad-Sakati syndrome (ORPHA:2323, occasional); hypoparathyroidism-retardation-dysmorphism syndrome (OMIM:241410)

Further genes annotated to more specific terms (1):
GJA1

Phenotype: Patchy osteosclerosis
Patchy (irregular) increase in bone density. This can take on many forms depending on severity and distribution as can be seen on x-rays.
Identifier: HP:0005686
Synonyms: Patchy increase of bone mineral density; Uneven increase in bone density
Parent terms: is a Patchy changes of bone mineral density; is a Increased bone mineral density
Child terms with annotated genes: Patchy sclerosis of finger phalanx (1)
